Organism: Mus musculus
Source: Gene Ontology annotations (part 3 of 3)
Aspect: cellular component
Evidence codes: EXP inferred from experiment; IBA biological aspect of ancestor; IDA direct assay; IEA electronic annotation; IEP expression pattern; IMP mutant phenotype; ISO sequence orthology; NAS non-traceable author statement

Genes annotated directly, continued:
- Plcb4: is active in, IDA (part of cerebellum) PMID:11551922; IMP (part of cerebellum) PMID:11551922
- Plcg1: is active in, IDA (part of hippocampal formation) PMID:28138157; IMP (part of hippocampal formation) PMID:28138157
- Plcxd3: is active in, EXP (part of forebrain) PMID:24413018; IDA (part of forebrain) PMID:24413018
- Plekha5: is active in, EXP (part of hippocampal formation) PMID:28935861; IDA (part of hippocampal formation) PMID:28935861
- Plg: is active in, IDA (part of hippocampal formation) PMID:15486301; IEP (part of hippocampal formation) PMID:15486301; IMP (part of hippocampal formation) PMID:15486301
- Plppr4: is active in, IDA (part of hippocampal formation) PMID:19766573; IEP (part of hippocampal formation) PMID:19766573; IDA (part of hippocampal formation) PMID:27453502; IMP (part of hippocampal formation) PMID:27453502
- Plxna1: is active in, IDA (part of hippocampal formation) PMID:31171447
- Plxnd1: is active in, IDA (part of striatum) PMID:22179111; IMP (part of striatum) PMID:22179111
- Podxl: is active in, IDA (part of hippocampal formation) PMID:20706633
- Porcn: is active in, IDA (part of hippocampal formation) PMID:26776514; IEP (part of hippocampal formation) PMID:26776514; IMP (part of hippocampal formation) PMID:26776514
- Ppfia2: is active in, IDA (part of hippocampal formation) PMID:29439199; ISO
- Ppfia3: is active in, IDA (part of hippocampal formation) PMID:29439199
- Ppfia4: is active in, IDA (part of cerebellum) PMID:21618222
- Ppm1h: is active in, EXP (part of forebrain) PMID:24413018; IDA (part of forebrain) PMID:24413018
- Ppp2r1a: is active in, EXP (part of forebrain) PMID:24413018; IDA (part of forebrain) PMID:24413018
- Ppp2r1b: is active in, EXP (part of forebrain) PMID:24413018; IDA (part of forebrain) PMID:24413018
- Ppp2r2a (protein phosphatase 2, regulatory subunit B, alpha): is active in, EXP (part of forebrain) PMID:24413018; IDA (part of forebrain) PMID:24413018
- Ppp3ca (protein phosphatase 3, catalytic subunit, alpha isoform): is active in, IDA (part of hippocampal formation) PMID:11257222; IMP (part of hippocampal formation) PMID:11257222
- Ppp3cb: is active in, IDA (part of hippocampal formation) PMID:20810903; IMP (part of hippocampal formation) PMID:20810903
- Ppp3cc: is active in, IDA (part of hippocampal formation) PMID:26627835; ISO
- Ppp3r1: is active in, IDA (part of hippocampal formation) PMID:11733061; IMP (part of hippocampal formation) PMID:11733061; IDA (part of cerebral cortex) PMID:23825400; IDA (part of hippocampal formation) PMID:23825400; 4 more
- Praf2: is active in, IDA (part of ventral tegmental area) PMID:26645984
- Prickle1: is active in, IDA (part of hippocampal formation) PMID:34613779; IMP (part of hippocampal formation) PMID:34613779
- Prickle2: is active in, IDA (part of hippocampal formation) PMID:23711981; IMP (part of hippocampal formation) PMID:23711981; IDA (part of hippocampal formation) PMID:34613779; IMP (part of hippocampal formation) PMID:34613779
- Prkaca: is active in, EXP (part of retina) PMID:15590926; IDA (part of retina) PMID:15590926
- Prkar1a: is active in, EXP (part of forebrain) PMID:24413018; IDA (part of forebrain) PMID:24413018
- Prkar1b: is active in, IDA (part of hippocampal formation) PMID:19447092; IMP (part of hippocampal formation) PMID:19447092; EXP (part of forebrain) PMID:24413018; IDA (part of forebrain) PMID:24413018; 2 more
- Prkar2a: is active in, IDA (part of neocortex) PMID:15255994; IMP (part of neocortex) PMID:15255994; EXP (part of forebrain) PMID:24413018; IDA (part of forebrain) PMID:24413018
- Prkar2b: is active in, IDA (part of neocortex) PMID:15483123; IMP (part of neocortex) PMID:15483123; IDA (part of hippocampal formation) PMID:19447092; IMP (part of hippocampal formation) PMID:19447092
- Prrt1: is active in, IDA (part of hippocampal formation) PMID:36429079; IBA; ISO
- Prrt2: is active in, IDA (part of hippocampal formation) PMID:27052163; IMP (part of hippocampal formation) PMID:27052163
- Prss12: is active in, IDA (part of cerebral cortex) PMID:18230682; IDA (part of hippocampal formation) PMID:18230682; IBA; IEA; 1 more | located in, IEA
- Prune2: is active in, IDA (part of cerebral cortex) PMID:23059019; IMP (part of cerebral cortex) PMID:23059019
- Psd2 (pleckstrin and Sec7 domain containing 2): is active in, IDA (part of cerebellum) PMID:15836626; IEP (part of cerebellum) PMID:15836626
- Psd3: is active in, IDA (part of hippocampal formation) PMID:27241101; IEP (part of hippocampal formation) PMID:27241101
- Psen1: is active in, IDA (part of hippocampal formation) PMID:23083742; IEP (part of hippocampal formation) PMID:23083742; IMP (part of hippocampal formation) PMID:23083742
- Psen2: is active in, IDA (part of hippocampal formation) PMID:23083742; IEP (part of hippocampal formation) PMID:23083742; IMP (part of hippocampal formation) PMID:23083742
- Ptk2: is active in, IDA (part of hippocampal formation) PMID:19553453; IMP (part of hippocampal formation) PMID:19553453; ISO | located in, IEA
- Ptk2b: is active in, IDA (part of hippocampal formation) PMID:28555636; IMP (part of hippocampal formation) PMID:28555636; ISO | located in, IEA
- Ptprd: is active in, IDA (part of cerebral cortex) PMID:22357843; IMP (part of cerebral cortex) PMID:22357843; IDA (part of retina) PMID:29024665; IDA (part of hippocampal formation) PMID:32347567; 2 more | located in, IEA
- Ptpro: is active in, IDA (part of hippocampal formation) PMID:28871037; IMP (part of hippocampal formation) PMID:28871037; IBA
- Ptprs: is active in, IDA (part of hippocampal formation) PMID:21262467; IMP (part of hippocampal formation) PMID:21262467; IDA (part of hippocampal formation) PMID:32142410; IMP (part of hippocampal formation) PMID:32142410; 1 more
- Pura: is active in, IDA (part of hippocampal formation) PMID:28404748
- Rab17: is active in, IDA (part of hippocampal formation) PMID:24895134; IMP (part of hippocampal formation) PMID:24895134
- Rab4a: is active in, IDA (part of hippocampal formation) PMID:24217640; IMP (part of hippocampal formation) PMID:24217640
- Rab7: is active in, IDA (part of hippocampal formation) PMID:24217640; IMP (part of hippocampal formation) PMID:24217640
- Rabep1: is active in, IDA (part of hippocampal formation) PMID:34564930; IMP (part of hippocampal formation) PMID:34564930
- Rac1: is active in, IDA (part of hippocampal formation) PMID:31369617; IMP (part of hippocampal formation) PMID:31369617; IDA (part of hippocampal formation) PMID:34269176; IMP (part of hippocampal formation) PMID:34269176; 2 more
- Rac3 (Rac family small GTPase 3): is active in, IDA (part of hippocampal formation) PMID:31369617; IMP (part of hippocampal formation) PMID:31369617; IEA; ISO
- Rap1b: is active in, IDA (part of basal ganglion) PMID:26844834; IMP (part of basal ganglion) PMID:26844834
- Rasgrf2: is active in, IDA (part of hippocampal formation) PMID:23940355; IEP (part of hippocampal formation) PMID:23940355; IMP (part of hippocampal formation) PMID:23940355; ISO
- Rgs14: is active in, IDA (part of hippocampal formation) PMID:20837545; IDA (part of hippocampal formation) PMID:28776200; IMP (part of hippocampal formation) PMID:28776200
- Rgs7: is active in, IDA (part of hippocampal formation) PMID:24755289; IMP (part of hippocampal formation) PMID:24755289; IDA (part of cerebellum) PMID:27965545
- Rgs7bp: is active in, IDA (part of striatum) PMID:18094251; IDA (part of hippocampal formation) PMID:24755289; IMP (part of hippocampal formation) PMID:24755289
- Rgs9 (regulator of G-protein signaling 9): is active in, IDA (part of striatum) PMID:18094251
- Rimbp2: is active in, IDA (part of brainstem) PMID:26402606; IDA (part of hippocampal formation) PMID:26402606; IMP (part of brainstem) PMID:26402606; IMP (part of hippocampal formation) PMID:26402606; 3 more
- Rims1: is active in, IDA (part of hippocampal formation) PMID:21262469; IMP (part of hippocampal formation) PMID:21262469; ISO
- Rims2: is active in, IDA (part of hippocampal formation) PMID:21241895; IMP (part of hippocampal formation) PMID:21241895; IDA (part of hippocampal formation) PMID:21262469; IMP (part of hippocampal formation) PMID:21262469
- Rnf19a: is active in, EXP (part of hippocampal formation) PMID:26553645; IDA (part of hippocampal formation) PMID:26553645; IMP (part of hippocampal formation) PMID:26553645
- Rnf220: is active in, IDA (part of hippocampal formation) PMID:36179027; IEP (part of hippocampal formation) PMID:36179027; IMP (part of hippocampal formation) PMID:36179027
- Robo2 (roundabout guidance receptor 2): is active in, IDA (part of hippocampal formation) PMID:34686348; IMP (part of hippocampal formation) PMID:34686348
- Rock2: is active in, IDA (part of hippocampal formation) PMID:18718479; IMP (part of hippocampal formation) PMID:18718479
- Rpl22: is active in, IDA (part of retina) PMID:27321671; IMP (part of retina) PMID:27321671
- Rps6kb1: is active in, IDA (part of hippocampal formation) PMID:18174371; IMP (part of hippocampal formation) PMID:18174371
- Rpsa: is active in, EXP (part of brain) PMID:18056256; IDA (part of brain) PMID:18056256
- Rtn4: is active in, EXP (part of hippocampal formation) PMID:26748478; IDA (part of hippocampal formation) PMID:26748478; EXP (part of hippocampal formation) PMID:30040841; IDA (part of hippocampal formation) PMID:30040841; 2 more
- Rtn4r: is active in, EXP (part of hippocampal formation) PMID:26748478; IDA (part of hippocampal formation) PMID:26748478; IDA (part of cerebral cortex) PMID:26838771; IDA (part of forebrain) PMID:26838771; 3 more
- Ryk: is active in, IDA (part of hippocampal formation) PMID:34407949
- S1pr2: is active in, EXP (part of hippocampal formation) PMID:26748478; IDA (part of hippocampal formation) PMID:26748478
- Sacm1l: is active in, IDA (part of cerebral cortex) PMID:32931550; IMP (part of cerebral cortex) PMID:32931550; ISO
- Scn2a: is active in, IDA (part of cerebellum) PMID:22528969
- Sema3a: is active in, IDA (part of striatum) PMID:22179111; IMP (part of striatum) PMID:22179111; IBA
- Sema3f: is active in, IDA (part of cerebral cortex) PMID:20010807; IMP (part of cerebral cortex) PMID:20010807; IDA (part of cerebral cortex) PMID:25143608; IMP (part of cerebral cortex) PMID:25143608
- Sema4b: is active in, IDA (part of hippocampal formation) PMID:15978582; IMP (part of hippocampal formation) PMID:15978582
- Sema4c: is active in, IDA (part of cerebral cortex) PMID:11134026; IEP (part of cerebral cortex) PMID:11134026; IDA (part of hippocampal formation) PMID:31444474; IMP (part of hippocampal formation) PMID:31444474
- Sez6l: is active in, IDA (part of hippocampal formation) PMID:37591201
- Sh3gl2: is active in, IDA (part of hippocampal formation) PMID:25771685; IEP (part of hippocampal formation) PMID:25771685; IMP (part of hippocampal formation) PMID:25771685; IBA; 1 more
- Shank1: is active in, IDA (part of hippocampal formation) PMID:18272690; IEP (part of hippocampal formation) PMID:18272690; IMP (part of hippocampal formation) PMID:18272690
- Shank3: is active in, IDA (part of striatum) PMID:27161151; IEP (part of striatum) PMID:27161151; IMP (part of striatum) PMID:27161151; ISO
- Shisa6: is active in, IDA (part of hippocampal formation) PMID:26931375; IEP (part of hippocampal formation) PMID:26931375; IMP (part of hippocampal formation) PMID:26931375
- Shisa7 (shisa family member 7): is active in, IDA (part of hippocampal formation) PMID:29199957; IEP (part of hippocampal formation) PMID:29199957; IMP (part of hippocampal formation) PMID:29199957
- Shisa9: is active in, IDA (part of forebrain) PMID:20185686; IDA (part of hippocampal formation) PMID:20185686; IEP (part of forebrain) PMID:20185686; IEP (part of hippocampal formation) PMID:20185686; 2 more
- Sipa1l2: is active in, IDA (part of hippocampal formation) PMID:31784514; IMP (part of hippocampal formation) PMID:31784514; IBA; ISO
- Slc17a5: is active in, EXP (part of hippocampal formation) PMID:18695252; IDA (part of hippocampal formation) PMID:18695252; IEP (part of hippocampal formation) PMID:18695252; IMP (part of hippocampal formation) PMID:18695252
- Slc17a8: is active in, IDA (part of dorsal root ganglion) PMID:32306148
- Slc1a2: is active in, IDA (part of forebrain) PMID:25834045; IMP (part of forebrain) PMID:25834045
- Slc1a6: is active in, IDA (part of cochlea) PMID:23049999
- Slc1a7: is active in, IDA (part of cochlea) PMID:23049999
- Slc30a3: is active in, IDA (part of hippocampal formation) PMID:9990090; IEP (part of hippocampal formation) PMID:9990090; IMP (part of hippocampal formation) PMID:9990090
- Slc4a8: is active in, EXP (part of hippocampal formation) PMID:21593314; IDA (part of hippocampal formation) PMID:21593314; IEP (part of hippocampal formation) PMID:21593314; IMP (part of hippocampal formation) PMID:21593314 | located in, IDA (part of hippocampal formation) PMID:21593314; ISO; IEA
- Slc9a6: is active in, EXP (part of hippocampal formation) PMID:31175985; IDA (part of hippocampal formation) PMID:31175985; IMP (part of hippocampal formation) PMID:31175985
- Slitrk1: is active in, IDA (part of hippocampal formation) PMID:27273464; IEP (part of hippocampal formation) PMID:27273464; IBA; ISO; 1 more
- Slitrk2: is active in, IBA; IEA; ISO
- Slitrk4: is active in, IBA; IEA; ISO
- Snap25: is active in, IDA (part of hippocampal formation) PMID:17728451; IMP (part of hippocampal formation) PMID:17728451; ISO
- Snap47: is active in, IDA (part of hippocampal formation) PMID:23395379; IMP (part of hippocampal formation) PMID:23395379
- Snx27: is active in, IDA (part of hippocampal formation) PMID:23524343; IEP (part of hippocampal formation) PMID:23524343; IMP (part of hippocampal formation) PMID:23524343; IDA (part of hippocampal formation) PMID:24458027; 3 more
- Snx6: is active in, IDA (part of hippocampal formation) PMID:28134614; IMP (part of hippocampal formation) PMID:28134614
- Sorcs3: is active in, IDA (part of hippocampal formation) PMID:24069373; IEP (part of hippocampal formation) PMID:24069373; IMP (part of hippocampal formation) PMID:24069373
- Sparcl1: is active in, IDA (part of dorsal plus ventral thalamus) PMID:26771491; IMP (part of dorsal plus ventral thalamus) PMID:26771491; ISO
- Sptbn2: is active in, IDA (part of cerebellum) PMID:22090485; IMP (part of cerebellum) PMID:22090485; IDA (part of hippocampal formation) PMID:28576936; IMP (part of hippocampal formation) PMID:28576936
- Srcin1: is active in, IDA (part of neocortex) PMID:28641114; IMP (part of neocortex) PMID:28641114; ISO
- Srgap2: is active in, IDA (part of cerebral cortex) PMID:22559944; IMP (part of cerebral cortex) PMID:22559944; IBA
- Srgap3 (SLIT-ROBO Rho GTPase activating protein 3): is active in, IDA (part of hippocampal formation) PMID:21325512; IMP (part of hippocampal formation) PMID:21325512
- Stx3: is active in, EXP (part of hippocampal formation) PMID:23395379; IDA (part of hippocampal formation) PMID:23395379; IEP (part of hippocampal formation) PMID:23395379; IMP (part of hippocampal formation) PMID:23395379
- Stx4a: is active in, IDA (part of hippocampal formation) PMID:24895134; IMP (part of hippocampal formation) PMID:24895134; ISO; IEA | located in, IEA
- Stxbp1 (syntaxin binding protein 1): is active in, IDA (part of hippocampal formation) PMID:17110441; IMP (part of hippocampal formation) PMID:17110441
- Sumo1: is active in, IDA (part of hippocampal formation) PMID:31749687
- Sumo2: is active in, IDA (part of hippocampal formation) PMID:31749687
- Sumo3: is active in, IDA (part of hippocampal formation) PMID:31749687
- Sv2a: is active in, IDA (part of neocortex) PMID:19176798; IMP (part of neocortex) PMID:19176798
- Syn2: is active in, IDA (part of hippocampal formation) PMID:18945891; IMP (part of hippocampal formation) PMID:18945891 | located in, IDA PMID:25429150
- Syn3 (synapsin III): is active in, IDA (part of hippocampal formation) PMID:12040043; IMP (part of hippocampal formation) PMID:12040043
- Syngap1: is active in, IDA (part of hippocampal formation) PMID:27565345; IMP (part of hippocampal formation) PMID:27565345; ISO
- Synj1: is active in, IDA (part of hippocampal formation) PMID:18987319; IMP (part of hippocampal formation) PMID:18987319
- Synpo: is active in, IDA (part of hippocampal formation) PMID:12928494; IMP (part of hippocampal formation) PMID:12928494; IDA (part of hippocampal formation) PMID:25164660; IMP (part of hippocampal formation) PMID:25164660; 1 more
- Syt1: is active in, IDA (part of hippocampal formation) PMID:7954835; IEP (part of hippocampal formation) PMID:7954835; IMP (part of hippocampal formation) PMID:7954835
- Syt10: is active in, IDA (part of olfactory bulb) PMID:28683263; IMP (part of olfactory bulb) PMID:28683263
- Syt4: is active in, EXP (part of hippocampal formation) PMID:19448629; IDA (part of hippocampal formation) PMID:19448629; IMP (part of hippocampal formation) PMID:19448629
- Syt7: is active in, IDA (part of hippocampal formation) PMID:24267651; IMP (part of hippocampal formation) PMID:24267651
- Tacc3: is active in, IDA (part of hippocampal formation) PMID:11980711; IEP (part of hippocampal formation) PMID:11980711
- Tafa4: is active in, IDA (part of dorsal root ganglion) PMID:32306148
- Tamalin: is active in, IDA (part of hippocampal formation) PMID:32376687; IMP (part of hippocampal formation) PMID:32376687; IBA; ISO; 1 more | located in, IEA
- Tenm1: is active in, IBA
- Tenm3: is active in, IDA (part of hippocampal formation) PMID:35484136; IBA
- Tenm4: is active in, IDA (part of hippocampal formation) PMID:35484136; NAS (part of hippocampal formation) PMID:35484136; IBA
- Thy1: is active in, IDA (part of cerebral cortex) PMID:11086982; IDA (part of hippocampal formation) PMID:11086982; IMP (part of cerebral cortex) PMID:11086982; IMP (part of hippocampal formation) PMID:11086982
- Tmem108: is active in, IDA (part of hippocampal formation) PMID:28096412; IEP (part of hippocampal formation) PMID:28096412; IMP (part of hippocampal formation) PMID:28096412
- Tnik (TRAF2 and NCK interacting kinase): is active in, IDA (part of hippocampal formation) PMID:23035106; IMP (part of hippocampal formation) PMID:23035106; ISO
- Tnr: is active in, IDA (part of hippocampal formation) PMID:11377840; IMP (part of hippocampal formation) PMID:11377840
- Tpd52: is active in, EXP (part of hippocampal formation) PMID:24413018; IDA (part of hippocampal formation) PMID:24413018; IEP (part of hippocampal formation) PMID:24413018
- Traf6: is active in, IDA (part of hippocampal formation) PMID:28973854; IEP (part of hippocampal formation) PMID:28973854; IMP (part of hippocampal formation) PMID:28973854; IBA; 1 more
- Tspoap1: is active in, IDA (part of brainstem) PMID:26402606; IDA (part of hippocampal formation) PMID:26402606; IMP (part of brainstem) PMID:26402606; IMP (part of hippocampal formation) PMID:26402606
- Ube2i: is active in, IDA (part of hippocampal formation) PMID:31749687
- Ube2m: is active in, EXP (part of hippocampal formation) PMID:25581363; IDA (part of hippocampal formation) PMID:25581363; IMP (part of hippocampal formation) PMID:25581363
- Ube3a: is active in, IDA (part of hippocampal formation) PMID:26166566; IMP (part of hippocampal formation) PMID:26166566
- Ube3b: is active in, IDA (part of cerebral cortex) PMID:32249816; IDA (part of hippocampal formation) PMID:32249816; IEP (part of cerebral cortex) PMID:32249816; IEP (part of hippocampal formation) PMID:32249816; 2 more
- Unc13a: is active in, IDA (part of hippocampal formation) PMID:10440375; IMP (part of hippocampal formation) PMID:10440375
- Unc13b: is active in, IDA (part of hippocampal formation) PMID:19700493; IMP (part of hippocampal formation) PMID:19700493
- Usp14: is active in, IDA (part of hippocampal formation) PMID:12368914; IEP (part of hippocampal formation) PMID:12368914; IMP (part of hippocampal formation) PMID:12368914; NAS (part of hippocampal formation) PMID:12368914
- Vamp1: is active in, IDA (part of hippocampal formation) PMID:24944211; IMP (part of hippocampal formation) PMID:24944211
- Vamp2: is active in, IDA (part of hippocampal formation) PMID:23395379; IMP (part of hippocampal formation) PMID:23395379
- Vangl2 (VANGL planar cell polarity 2): is active in, IDA (part of hippocampal formation) PMID:34407949; ISO; IEA
- Vezt: is active in, IDA (part of hippocampal formation) PMID:34642320
- Vhl: is active in, IDA (part of hippocampal formation) PMID:26972007; IEP (part of hippocampal formation) PMID:26972007; IMP (part of hippocampal formation) PMID:26972007
- Vldlr: is active in, IDA (part of hippocampal formation) PMID:25644714
- Vps26b: is active in, IDA (part of hippocampal formation) PMID:34965419; IMP (part of hippocampal formation) PMID:34965419
- Vps35: is active in, IDA (part of brain) PMID:26521016; IDA (part of cerebral cortex) PMID:26521016; IDA (part of hippocampal formation) PMID:26521016; IEP (part of brain) PMID:26521016; 6 more
- Vwc2: is active in, IDA (part of hippocampal formation) PMID:37591201; IMP (part of hippocampal formation) PMID:37591201
- Wasf3: is active in, IDA (part of hippocampal formation) PMID:16190876; IMP (part of hippocampal formation) PMID:16190876
- Wasl: is active in, IDA (part of hippocampal formation) PMID:25851601; IMP (part of hippocampal formation) PMID:25851601; ISO
- Wdr1: is active in, IDA (part of hippocampal formation) PMID:31171447
- Wnt3a: is active in, EXP (part of hippocampal formation) PMID:16501258; IDA (part of hippocampal formation) PMID:16501258; IMP (part of hippocampal formation) PMID:16501258; IEA; 1 more
- Wnt5a: is active in, IDA (part of hippocampal formation) PMID:28069946; IMP (part of hippocampal formation) PMID:28069946; ISO; IEA
- Wnt7a (WNT family member 7A): is active in, IDA (part of hippocampal formation) PMID:21670302; IMP (part of hippocampal formation) PMID:21670302; IEA; ISO
- Ywhah: is active in, IDA (part of cerebellum) PMID:15543142
- Zdhhc17: is active in, IDA (part of striatum) PMID:24277827; IMP (part of striatum) PMID:24277827
- Zdhhc5: is active in, IDA (part of hippocampal formation) PMID:22325201; IEP (part of hippocampal formation) PMID:22325201; ISO; IEA
- Zdhhc8: is active in, IDA (part of hippocampal formation) PMID:18836441; IMP (part of hippocampal formation) PMID:18836441; IDA (part of hippocampal formation) PMID:22325201; IEP (part of hippocampal formation) PMID:22325201

Genes annotated directly: is active in, ISO (253):
Abi1, Acp4, Actn4, Add2, Adgrb1, Adgrl1, Adra1a, Adrb2, Afdn, Agap3, Agrn, Akap5, Akap9, Ank3, Ap2s1, Arf1, Arhgap12, Arhgap39, Arhgef2, Arpc5, Arrb1, Baiap2, C1qbp, Cacna1b, Cacna1c,
Cacna2d1, Cacnb1, Cadm2, Cadm3, Cald1, Camk1, Camk2a, Camk2b, Canx, Cap2, Capn1, Caprin1, Cask, Cd44, Cdh1, Cdh2, Cdk5, Cdkl5, Chmp2b, Chmp4b, Chrm2, Chrm3, Chrm4, Clasp2, Cnih2,
Cnn3, Comt, Cript, Crtc1, Ctnnd1, Ctnnd2, Cyld, D1Pas1, Daam1, Dnajb1, Dnm2, Dnm3, Doc2b, Dock1, Dock4, Dpysl2, Drd3, Drd5, Egfr, Eif4a3, Eif4a3l1, Eif4a3l2, Eif4ebp1, Elavl4, Epb41l3,
Flna, Fmnl2, Fzd5, Fzd9, Gabbr2, Gabrb2, Gabrg2, Gapdh, Gapdhrt, Gapdhrt2, Ghrl, Git1, Gnai1, Gpc6, Gria3, Grik1, Grik4, Grik5, Grk2, Grk3, Grm8, Grn, Hnrnpa2b1, Hnrnpd, Hnrnpk,
Hnrnpm, Hpca, Htr1d, Htr3a, Igsf11, Il1rapl1, Ina, Itga8, Itgb4, Kalrn, Kcna1, Kcna3, Kcna4, Kcnab2, Kcnc3, Kcnc4, Kcnma1, Kidins220, Kif1a, Klhl17, Lamp1, Lck, Lingo2, Lman1, Lrrc15,
Lrrc7, Lrrtm1, Lyn, Lzts3, Magi2, Mal2, Map1a, Map1lc3a, Map2, Mapk10, Marcks, Mdga1, Mecp2, Mib2, Mink1, Mmp9, Mpdz, Mrtfa, Mrtfb, Mtor, Myo5b, Myo9a, Ncam1, Nckap1, Ncs1,
Ngdn, Nlgn3, Nlgn4l, Nos1, Notch2, Nptn, Npy1r, Nr3c1, Nrg2, Nsmf, Ntrk2, P2rx2, P2rx4, P2ry2, P2ry4, Pacsin1, Palm, Parn, Pcdh7, Pdlim4, Pdlim5, Phactr1, Phb2, Pick1, Pin1rt1,
Ppp1r1b, Ppp1r9a, Prkce, Prkcz, Prmt8, Prr7, Psd, Ptprt, Ptprz1, Pum2, Rab5a, Ramp1, Rapgef4, Rasgrf1, Rbmx, Rheb, Rims3, Rims4, Rnf10, Rnf138, Rnf216, Ror2, Rps27, Rps6ka1, Rtn3,
Samd4, Scn11a, Scn8a, Scrib, Sdc2, Septin11, Septin7, Sh3glb2, Shank2, Sharpin, Shh, Sipa1l1, Sirt2, Slc2a3, Slc6a7, Slc6a8, Slitrk5, Snap23, Snapin, Sparc, Sptan1, Sptb, Src, Stat3, Stau1,
Stk38, Stk38l, Strn, Stx12, Sv2b, Syncrip, Syne1, Syt17, Syt6, Tanc2, Taok2, Tent2, Tgoln1, Tgoln2, Tiam1, Tnc, Tprg1l, Trim3, Tsc2, Ube2n, Ube2v1, Usp32, Vamp4, Vapb, Vgf,
Wrap53, Yes1, Ywhae

Genes annotated directly: is active in, ISO; IEA (108):
Chrm1, Eps15, Sos1, Kcnj8, Ppp1r9b, Gpm6a, Sqstm1, Abhd17a, Fam81a, Flot1, Actn2, Srpx2, Kcnj11, Abl1, Sh3kbp1, Itpka, Gabrd, Actr3, Lrfn3, Vasp, Stx1a, Lats1, Ppp1cc, Usp46, Ppp1ca,
Nrgn, Adra2c, Ghsr, Dag1, Phb1, Tfrc, Nptx2, Map2k1, Ehd1, Eef2, Sema4f, Senp1, Rab8a, Sarm1, Lrrtm2, Ophn1, P2ry1, Shroom4, Cacng5, Zdhhc2, Pja2, Htr2a, Trim47, Prkn, Amot,
Slc12a5, Calr, Adra2a, Ntrk3, Scn10a, Limk1, Atp2b4, Adora2a, Eef2k, Gucy1b1, Trio, Plxnb1, Itsn1, Nptx1, Jak2, Abhd17c, Hip1r, Kcnj2, Rabac1, Rmdn3, Farp1, Sptbn1, Sipa1l3, Stau2, Lpar1,
Arfgef2, Abhd17b, Fyn, Drp2, Nckipsd, Strn4, Sigmar1, Rab11a, Numbl, Hnrnpa3, P2rx1, Prkci, Dynll2, Gabbr1, Kcna2, Grin2d, Ptpn1, Pcdh8, Mdm2, Nos1ap, Doc2a, P2rx6, Syndig1, Itga5, Slc6a17,
Vcp, Usp8, Slc16a7, Arf6, Ddx3x, Abi3, Igsf9, Camk2g

Genes annotated directly: is active in, IBA; ISO (10):
Anks1b, Arhgap32, Dlgap1, Efnb1, Pcdh9, Pclo, Sh3gl1, Sh3gl3, Tanc1, Tenm2

Genes annotated directly: is active in, IEA; ISO (13):
Actb, Actn1, Ago2, Appl1, Arhgap22, Hras, Il1rapl2, Rap1a, Rela, Rhoa, Rhog, Vps18, Ywhaz

Genes annotated directly: located in, IEA (7):
Cdh12 Cdh18 Cdh20 Cdh22 Cdh24 Cdh7 Frmpd3

Shown not to apply (1):
- Shisa7 : located in, IDA PMID:31601770

Complexes and other annotated entities (2):
- NLGN1(+SSA+SSB) - NRXN1-beta(-SS4) complex: located in, NAS PMID:16846852
- NLGN1(-SSA-SSB) - NRXN1-beta(-SS4) complex: located in, NAS PMID:16846852

Further genes annotated to more specific terms (9):
Adgrb3, C1ql1, Chd4, Elavl2, Mgll, Plxna4, Plxnc1, Sort1, Tmem240

GO term: glutamatergic synapse
A synapse that uses glutamate as a neurotransmitter.
Identifier: GO:0098978
Parent terms: is a synapse
Child terms with annotated genes: asymmetric, glutamatergic, excitatory synapse (20)
